Organism: Saccharomyces cerevisiae S288C
Source: Gene Ontology annotations
Aspect: cellular component
Evidence codes: IBA biological aspect of ancestor; IDA direct assay; IEA electronic annotation; IPI physical interaction

Genes annotated directly (4):
- DPB2: part of, IDA PMID:12571237; IDA PMID:14673157; IPI PMID:16369485; IDA PMID:2406268; 2 more
- DPB3: part of, IDA PMID:12571237; IPI PMID:16369485; IDA PMID:2406268
- DPB4: part of, IDA PMID:11024162; IDA PMID:12571237; IPI with POL2 PMID:15024052; IPI PMID:16369485; 1 more
- POL2: part of, IDA PMID:12571237; IPI PMID:16369485; IDA PMID:2406268; IEA; 1 more

GO term: epsilon DNA polymerase complex
A heterotetrameric DNA polymerase complex that catalyzes processive DNA synthesis in the absence of PCNA, but is further stimulated in the presence of PCNA. The complex contains a large catalytic subunit and three small subunits, and is best characterized in Saccharomyces, in which the subunits are named Pol2p, Dpb2p, Dpb3p, and Dpb4p. Some evidence suggests that DNA polymerase epsilon is the leading strand polymerase; it is also involved in nucleotide-excision repair and mismatch repair.
Identifier: GO:0008622
Synonyms: DNA polymerase epsilon complex
Parent terms: is a DNA polymerase complex; is a nuclear protein-containing complex; part of nuclear chromosome
